Relations of Homo sapiens GARIN1B in MSigDB transcription factor motif sets, through Pathway Commons

GARIN1B has its expression controlled by AR; ATF3; ATP12A; MYOD1; NF1; NFE2L1; PAX8; VSX1.